Organism: Homo sapiens
Source: miEAA, TAM Function precursor

microRNAs (14):
- hsa-mir-124-1
- hsa-mir-124-2
- hsa-mir-124-3
- hsa-mir-125a
- hsa-mir-146a
- hsa-mir-17
- hsa-mir-181b-1
- hsa-mir-181b-2
- hsa-mir-20a
- hsa-mir-4513
- hsa-mir-503
- hsa-mir-7-1
- hsa-mir-7-2
- hsa-mir-7-3

microRNA set: Osteoclast Differentiation
